Organism: Homo sapiens
Source: Enrichr library Rummagene transcription factors
Set type: gene sets mined from supplementary tables of open-access papers
Resource: https://rummagene.com/

Genes (50):
HOXC13, RTN4R, TP53INP1, RHOBTB3, HSPB1, PLA2G4B, EFNB1, SMTN, EPAS1, ARHGAP29, CMKLR2, KRT19, SOX7, GRHL3, MARCKS, TSPAN1, GRB7, B3GNT3, JMJD7-PLA2G4B, RHOD, CAPNS2, RGCC, CLDN1, ATP2B4, MATN2,
NECTIN4, MTSS1, S100A4, EPHA4, TNFRSF12A, HIVEP1, KLF10, MYORG, PLEKHA6, TUBG2, RHOV, SMAD7, PTPRJ, OLFML2A, KRT13, ID3, DKK1, DLL1, PCDH7, TYMP, TRAPPC14, COL5A2, IGFBP6, DSC3, EPHB3

Gene list: PMC4429043-NIHMS635275-supplement-supplement 1.pdf-10-JUNB JUNB
Study: PMC4429043
